# ligase activity, forming carbon-nitrogen bonds

Organism: Pseudomonas aeruginosa PAO1
Source: Gene Ontology annotations
Aspect: molecular function
Evidence codes: IBA biological aspect of ancestor; IEA electronic annotation

Catalysis of the joining of two molecules, or two groups within a single molecule, via a carbon-nitrogen bond, with the concomitant hydrolysis of the diphosphate bond in ATP or a similar triphosphate.

Genes annotated directly (1):
- PA2181 (glutamate--cysteine ligase): enables, IEA; IBA

Genes annotated directly: enables, IEA (13):
- carB (carbamoyl phosphate synthase large subunit)
- gatB (aspartyl/glutamyl-tRNA amidotransferase subunit B)
- gshA (glutamate--cysteine ligase)
- nadE (NAD synthetase)
- PA0976 (7-cyano-7-deazaguanine synthase)
- PA1566 (hypothetical protein)
- PA2040 (glutamine synthetase)
- PA3356 (hypothetical protein)
- PA3638 (tRNA(Ile)-lysidine synthase)
- PA5508 (glutamine synthetase)
- PA5522 (glutamine synthetase)
- spuB (glutamine synthetase)
- spuI (glutamine synthetase)

Further genes annotated to more specific terms (51):
guaA, PA0578, purT, purD, accC, carA, PA1345, argG, ddlB, pncB2, purC, purL, pncB1, pyrG, PA5228, ambB, rimK, purM, murC, glnA, murD, mpl, folC, murF, gatC,
PA1766, panC, coaC, PA0494, PA1221, purK, ddlA, PA3460, bioD, PA3459, PA1214, PA1400, gatA, PA1944, atuF, PA2084, pvdJ, gshB, PA5436, purA, liuD, birA, cobB, PA2268, murE,
phzH

Identifier: GO:0016879
Parent terms: is a ligase activity
Child terms with annotated genes: CTP synthase activity (2); GMP synthase activity (1); adenylosuccinate synthase activity (1); argininosuccinate synthase activity (1); biotin carboxylase activity (6); biotin--[biotin carboxyl-carrier protein] ligase activity (1); carbamoyl-phosphate synthase (ammonia) activity (1); nicotinate phosphoribosyltransferase activity (2); phosphoribosylamine-glycine ligase activity (2); acid-ammonia (or amide) ligase activity (10); acid-amino acid ligase activity (22); cyclo-ligase activity (3); carbon-nitrogen ligase activity, with glutamine as amido-N-donor (14); tRNA(Ile)-lysidine synthase activity (1); 5-(carboxyamino)imidazole ribonucleotide synthase activity (1)
